Relations of Homo sapiens TAPBPL in MSigDB transcription factor motif sets, through Pathway Commons

TAPBPL has its expression controlled by IRF1; IRF8; MYOD1; STAT4; TCF3.